combined oxidative phosphorylation deficiency 12
Danio rerio, Alliance of Genome Resources disease annotations

A combined oxidative phosphorylation deficiency characterized by infantile onset of hypotonia and delayed psychomotor development or developmental regression that has material basis in homozygous or compound heterozygous mutation in the EARS2 gene on chromosome 16p12.2.

Identifier: DOID:0111493
Synonyms: COXPD12; EARS2-RELATED CONDITION; EARS2-RELATED DISORDERS; leukoencephalopathy-thalamus and brainstem anomalies-high lactate syndrome; leukoencephalopathy with thalamus and brainstem involvement and high lactate; LTBL
Parent terms: is a autosomal recessive disease; is a combined oxidative phosphorylation deficiency; is a Leukoencephalopathies
Evidence codes: IEA electronic annotation

Associated genes (1):
- ears2 (glutamyl-tRNA synthetase 2, mitochondrial): implicated via orthology, IEA based on EARS2 (Hsa)
